Transcription factor: ZNF563 (zinc finger protein 563)
Species: Homo sapiens
Database: ChEA3 tissue library, liver
Content: genes co-expressed with the factor in samples of this tissue

Co-expressed genes (300):
SMLR1, AQP11, RTP3, CCL15, MPLKIP, TMEM205, MSRB2, CERS4, SEC11C, SEM1, ECI2, MGMT, DDO, APOM, PEBP1, HINT2, MPC2, TMEM150A, ABCC6P1, SLC23A1, DBI, APOC3, AMBP, RP11-347C12.12, ZNF44,
NAT8, PPP1R1C, ENO3, COA3, LRMDA, RP4-583P15.14, GALT, RP11-231P20.2, ATP5PF, APOA2, PRAP1, MGST2, HSD17B8, TF, DNAJC19, ACOT13, FABP1, BTD, RNF181, FUOM, TMEM14A, PSME2, GIPC2, UBE2D4, ABCC6P2,
HINT1, ABHD14A-ACY1, GAS2, RHEBP2, ENHO, CXADR, MRPS28, RBP5, KRT222, HSPB9, C11orf71, ATF7IP2, ISOC1, RBKS, TMEM86B, ADI1, PEMT, MTHFS, CRYAA, APOC4-APOC2, ASGR2, CCND2P1, GCSH, AKR1C4, RP11-178C3.1,
SIRT4, PLA2G12B, PLPPR1, COQ3, PET100, BORCS7, LEAP2, GPER1, MMAB, TCP10L, EBAG9, BPHL, SLC39A11, C1orf53, XPA, SULT1A2, PXMP2, AKR1A1, SURF1, APOA1, IDNK, ZNF341, RMND1, TMEM53, DEMA1,
UQCRQ, GJB1, ANKRD39, USP30, CYB5A, AIG1, VSNL1, AMACR, GALM, DHRSX, PIN4, SMUG1P1, QPRT, COMMD1, MRPL57, CHPT1, TMEM35B, TSTD1, COQ10A, TIMM8A, TIMM8B, MAIP1, COA5, MRPS14, DNAJC25,
TMEM37, MRPS18C, CH507-9B2.2, TTC31, NUDCD2, DNMT3L, SEC61B, ROMO1, ZFAND2B, ECHS1, FMC1, NIT2, DAO, DCXR, VKORC1, COX14, POLR3GL, COX17, COQ5, CCDC167, SMIM19, MRPL40, BORCS7-ASMT, AMT, CIAO2A,
TCEA3, CNPY2, DHRS3, CISD1, PXMP4, CISD3, SERPINA4, HACL1, RP11-374M1.10, NDUFB8, PRPSAP1, ZCCHC9, CCL15-CCL14, CRLS1, RP11-80H18.3, SERPINC1, CRADD, TM7SF2, PLCXD2, RBP4, CMTM8, PIGP, NDUFB1, ZGPAT, NDUFC1,
MCEE, NDUFC2, NDUFAF6, DHRS4L2, NDUFB2, HSBP1L1, ELAC1, CYP27A1, PEX11A, IGKV1-39, HSPE1, RP5-1147A1.1, GGH, MRPS33, NDUFA2, C11orf52, PIGH, KLHDC9, ACAA2, PALMD, STAP2, SLC25A26, APOC4, OARD1, FCGRT,
WWOX, APCS, PSMA2, QDPR, RP11-83A24.1, SLC2A9, COX6A2, F2, SAYSD1, NDUFAF1, USE1, ZFAND2A, HIBCH, FTOP1, AAMDC, XYLB, GSTO1, F10, MALSU1, KBTBD3, SH2D4A, RP11-959F10.6, FKBP2, PCBD1, MOGAT1,
SLC25A20, DHRS12, ST20-MTHFS, PROC, UQCC5, CH507-152C13.3, TCEA2, FAM3B, NDUFB3, RMDN1, SCCPDH, NBPF13P, ETFB, CPPED1, RP5-1028K7.3, CCL23, TMEM176A, THRSP, FXN, IMMP1L, MASP2, ALKBH7, COX6C, PRXL2A, EBP,
COMMD3, TTR, ZNF69, PLA1A, GTF2H5, PHYH, ATP6V0E2, SUOX, NDUFB6, DHRS7, ACOT2, NDUFV3, KHK, OR5H2, SCRN2, MOCS2, ABHD14A, TSPAN6, SUGCT, NUDT8, DDT, DYNLT5, GRIN2B, SOD1, TTPA,
LECT2, CH17-13I23.1, GCHFR, PRODH2, TMEM120A, DGAT2, TMBIM4, SERPIND1, NTHL1, DHRS4, CUTA, NDUFAB1, NHSL1, PAOX, INHBC, ASGR1, APOA5, RNF170, CISD2, MRPS17, TMEM208, HSD17B10, XAGE3, NOL4, SMUG1
